TCF12 (part 2 of 4)
Homo sapiens, Harmonizome dataset ENCODE Transcription Factor Targets

transcription factor 12. The protein encoded by this gene is a member of the basic helix-loop-helix (bHLH) E-protein family that recognizes the consensus binding site (E-box) CANNTG. This encoded protein is expressed in many tissues, among them skeletal muscle, thymus, B- and T-cells, and may participate in regulating lineage-specific gene expression through the formation of heterodimers with other bHLH E-proteins. Several alternatively spliced transcript variants of this gene have been described, but the full-length nature of some of these variants has not been determined. [provided by RefSeq, Jul 2008] (NCBI Entrez Gene Database, 6938)

Link: http://www.ncbi.nlm.nih.gov/gene/6938
Set type: transcription factor
Association: target gene-transcription factor associations by binding of transcription factor near transcription start site of gene
Measurement: transcription factor DNA-binding by ChIP-seq

Genes, continued:
CSTF1, CSTF2, CSTF2T, CSTF3, CSTPP1, CT45A3, CT62, CTBP1, CTBP1-DT, CTBP2, CTBS, CTC1, CTCF, CTCFL, CTDNEP1, CTDP1, CTDSP1, CTDSP2, CTDSPL, CTDSPL2, CTF1, CTH, CTHRC1, CTIF, CTNNA1,
CTNNA2, CTNNAL1, CTNNB1, CTNNBIP1, CTNNBL1, CTNND1, CTNND2, CTNS, CTPS1, CTPS2, CTR9, CTRB1, CTRB2, CTRC, CTSA, CTSB, CTSC, CTSD, CTSF, CTSH, CTSL, CTSO, CTSS, CTSV, CTSZ,
CTTN, CTTNBP2, CTTNBP2NL, CTU1, CTU2, CTXN1, CTXN3, CUEDC1, CUEDC2, CUL1, CUL2, CUL3, CUL4A, CUL5, CUL7, CUL9, CUTA, CUTC, CUX1, CUX2, CUZD1, CWC15, CWC22, CWC25, CWC27,
CWF19L1, CWF19L2, CX3CL1, CXADR, CXCL1, CXCL12, CXCL16, CXCL17, CXCL2, CXCL3, CXCL5, CXCL8, CXCR2P1, CXCR3, CXCR4, CXCR5, CXorf38, CXorf58, CXXC1, CXXC1P1, CXXC4, CXXC5, CYB561, CYB561A3, CYB561D1,
CYB561D2, CYB5A, CYB5B, CYB5D1, CYB5D2, CYB5R2, CYB5R3, CYB5R4, CYB5R5, CYBA, CYBC1, CYBRD1, CYC1, CYCS, CYFIP1, CYFIP2, CYGB, CYLD, CYP11A1, CYP1A1, CYP1B1, CYP20A1, CYP24A1, CYP26A1, CYP26B1,
CYP26C1, CYP27B1, CYP2A6, CYP2D6, CYP2R1, CYP2S1, CYP2U1, CYP39A1, CYP3A43, CYP3A5, CYP46A1, CYP4F11, CYP4F12, CYP4F3, CYP4V2, CYP51A1, CYP7B1, CYREN, CYRIB, CYSRT1, CYSTM1, CYTH1, CYTH2, CYTH3, CYTH4,
CYTIP, CYTOR, CZIB, D21S2088E, D2HGDH, DAAM1, DAB2, DAB2IP, DACH1, DACT1, DACT2, DACT3, DAD1, DAG1, DAGLA, DAGLB, DALRD3, DANCR, DAND5, DAP, DAP3, DAPK1, DAPK2, DAPK3, DAPL1,
DAPP1, DARS1, DARS2, DAW1, DAZAP1, DAZAP2, DBF4, DBF4B, DBH, DBI, DBIL5P, DBN1, DBNDD1, DBNDD2, DBNL, DBP, DBR1, DBT, DBX1, DBX2, DCAF10, DCAF11, DCAF12, DCAF13, DCAF15,
DCAF16, DCAF17, DCAF4, DCAF5, DCAF6, DCAF7, DCAF8, DCAKD, DCBLD1, DCBLD2, DCDC1, DCDC2C, DCHS2, DCK, DCLK1, DCLK2, DCLRE1A, DCLRE1B, DCLRE1C, DCN, DCP1A, DCP1B, DCP2, DCPH1, DCPS,
DCTD, DCTN1, DCTN2, DCTN3, DCTN4, DCTN5, DCTN6, DCTPP1, DCUN1D1, DCUN1D2, DCUN1D3, DCUN1D4, DCUN1D5, DCXR, DDA1, DDAH1, DDAH2, DDB1, DDB2, DDHD1, DDHD2, DDI2, DDIAS, DDIT3, DDIT4,
DDIT4L, DDN, DDOST, DDR2, DDRGK1, DDT, DDTL, DDX1, DDX10, DDX11, DDX11L10, DDX11L2, DDX12P, DDX17, DDX18, DDX19A, DDX19B, DDX20, DDX21, DDX23, DDX24, DDX25, DDX27, DDX28, DDX31,
DDX39A, DDX39B, DDX3X, DDX3Y, DDX41, DDX42, DDX43, DDX46, DDX47, DDX49, DDX5, DDX50, DDX51, DDX52, DDX54, DDX55, DDX56, DDX59, DDX6, DDX60, DDX60L, DEAF1, DECR1, DECR2, DEDD,
DEDD2, DEF6, DEF8, DEFB113, DEGS1, DEGS2, DEK, DELE1, DEMA1, DENND10, DENND10P1, DENND11, DENND1A, DENND1B, DENND1C, DENND2C, DENND3, DENND4A, DENND4B, DENND5A, DENND5B, DENND6A, DENND6B, DENR, DEPDC1,
DEPDC1B, DEPDC4, DEPDC5, DEPDC7, DEPP1, DEPTOR, DERA, DERL1, DERL2, DERL3, DES, DESI1, DESI2, DET1, DEXI, DFFA, DFFB, DGAT1, DGAT2, DGCR2, DGCR5, DGCR6, DGCR6L, DGCR8, DGKA,
DGKB, DGKD, DGKE, DGKH, DGKQ, DGKZ, DGLUCY, DGUOK, DHCR24, DHCR7, DHDDS, DHFR, DHFR2, DHODH, DHPS, DHRS1, DHRS11, DHRS12, DHRS13, DHRS2, DHRS3, DHRS4, DHRS4-AS1, DHRS4L1, DHRS4L2,
DHRS7, DHRS7B, DHRSX, DHTKD1, DHX15, DHX29, DHX30, DHX32, DHX33, DHX34, DHX35, DHX36, DHX37, DHX38, DHX40, DHX57, DHX58, DHX8, DHX9, DIABLO, DIAPH1, DIAPH2, DIAPH3, DICER1, DICER1-AS1,
DIDO1, DIMT1, DIP2A, DIP2B, DIP2C, DIP2C-AS1, DIPK1A, DIPK1B, DIPK2A, DIRAS1, DIRAS2, DIRC1, DIRC3, DIS3, DIS3L, DIS3L2, DISC1, DISP1, DISP2, DISP3, DIXDC1, DKC1, DKFZP434A062, DKFZP434J0226, DKK1,
DKK2, DKK3, DKKL1, DLAT, DLC1, DLD, DLEU1, DLEU2, DLEU7, DLG1, DLG2, DLG4, DLG5, DLGAP1, DLGAP5, DLK2, DLL1, DLL3, DLL4, DLST, DLX1, DLX2, DLX3, DLX4, DLX5,
DLX6, DLX6-AS1, DMAC2, DMAC2L, DMAP1, DMC1, DMGDH, DMP1, DMPK, DMRT1, DMRT3, DMRTA1, DMRTA2, DMTF1, DMTN, DMWD, DMXL1, DMXL2, DNA2, DNAAF1, DNAAF11, DNAAF19, DNAAF2, DNAAF3, DNAAF4-CCPG1,
DNAAF5, DNAAF6, DNAAF8, DNAAF9, DNAH11, DNAH14, DNAH3, DNAH7, DNAH8, DNAI1, DNAI7, DNAJA1, DNAJA2, DNAJA3, DNAJB1, DNAJB11, DNAJB12, DNAJB14, DNAJB2, DNAJB3P, DNAJB4, DNAJB5, DNAJB6, DNAJB8, DNAJB9,
DNAJC1, DNAJC10, DNAJC11, DNAJC13, DNAJC14, DNAJC15, DNAJC16, DNAJC17, DNAJC18, DNAJC19, DNAJC2, DNAJC21, DNAJC22, DNAJC24, DNAJC25, DNAJC25-GNG10, DNAJC27, DNAJC27-AS1, DNAJC28, DNAJC3, DNAJC30, DNAJC4, DNAJC5, DNAJC5B, DNAJC6,
DNAJC7, DNAJC8, DNAJC9, DNAJC9-AS1, DNAL1, DNAL4, DNALI1, DNASE1, DNASE1L1, DNASE1L2, DNASE1L3, DNASE2, DNER, DNLZ, DNM1, DNM1L, DNM1P41, DNM1P46, DNM2, DNM3, DNM3OS, DNMBP, DNMBP-AS1, DNMT1, DNMT3A,
DNMT3B, DNPEP, DNPH1, DNTTIP1, DNTTIP2, DOC2GP, DOCK1, DOCK10, DOCK11, DOCK2, DOCK3, DOCK4, DOCK5, DOCK6, DOCK7, DOCK8, DOCK8-AS1, DOCK9, DOHH, DOK1, DOK2, DOK3, DOK4, DOK7, DOLK,
DOLPP1, DONSON, DOP1A, DORIP1, DOT1L, DPAGT1, DPCD, DPEP1, DPF1, DPF2, DPF3, DPH1, DPH2, DPH3, DPH5, DPH6, DPH7, DPM1, DPM2, DPM3, DPP3, DPP4, DPP7, DPP8, DPP9,
DPT, DPY19L1, DPY19L2, DPY19L2P2, DPY19L2P3, DPY19L3, DPY19L4, DPY30, DPYD, DPYSL2, DPYSL3, DPYSL4, DPYSL5, DR1, DRAM1, DRAM2, DRAP1, DRAXIN, DRC1, DRC10, DRC12, DRC2, DRC3, DRC4, DRC8,
DRC9, DRD1, DRG1, DRG2, DROSHA, DSC2, DSC3, DSCAM, DSCAM-AS1, DSCC1, DSCR9, DSE, DSEL, DSG2, DSN1, DSP, DST, DSTN, DSTYK, DTD1, DTD2, DTL, DTNA, DTNB, DTNBP1,
DTWD1, DTWD2, DTX2, DTX3, DTX3L, DTX4, DTYMK, DUS1L, DUS2, DUS3L, DUS4L, DUSP1, DUSP10, DUSP11, DUSP12, DUSP13B, DUSP14, DUSP15, DUSP16, DUSP18, DUSP19, DUSP2, DUSP22, DUSP23, DUSP28,
DUSP3, DUSP4, DUSP5, DUSP5P1, DUSP6, DUSP7, DUSP8, DUT, DUX4, DUX4L2, DUX4L3, DUX4L4, DUX4L5, DUX4L6, DUX4L7, DUX4L8, DVL1, DVL2, DVL3, DXO, DYDC1, DYDC2, DYM, DYNC1H1, DYNC1I2,
DYNC1LI1, DYNC1LI2, DYNC2H1, DYNC2LI1, DYNLL1, DYNLL2, DYNLRB1, DYNLRB2, DYNLT1, DYNLT3, DYRK1A, DYRK1B, DYRK2, DYRK3, DYSF, DYTN, DZANK1, DZIP1, DZIP1L, DZIP3, E2F1, E2F2, E2F3, E2F4, E2F5,
E2F6, E2F7, E2F8, E4F1, EAF1, EAF2, EAPP, EARS2, EBAG9, EBF1, EBF2, EBF3, EBF4, EBI3, EBLN2, EBNA1BP2, EBP, EBPL, ECD, ECE1, ECE2, ECEL1P2, ECH1, ECHDC1, ECHDC2,
ECHS1, ECI1, ECI2, ECPAS, ECSIT, EDA2R, EDAR, EDARADD, EDC3, EDC4, EDEM1, EDEM2, EDEM3, EDF1, EDN1, EDN2, EDN3, EDRF1, EEA1, EED, EEF1A1, EEF1A2, EEF1AKMT1, EEF1AKMT2, EEF1AKMT3,
EEF1B2, EEF1D, EEF1E1, EEF1E1-BLOC1S5, EEF1G, EEF2, EEF2K, EEF2KMT, EEFSEC, EEIG1, EEIG2, EEPD1, EFCAB10, EFCAB11, EFCAB12, EFCAB13, EFCAB14, EFCAB6, EFCAB7, EFCC1, EFEMP1, EFEMP2, EFHC1, EFHD1, EFHD2,
EFL1, EFNA1, EFNA2, EFNA3, EFNA4, EFNA5, EFNB1, EFNB2, EFNB3, EFR3A, EFR3B, EFTUD2, EGFEM1P, EGFR, EGLN1, EGLN2, EGLN3, EGOT, EGR1, EGR2, EGR3, EGR4, EHBP1, EHBP1L1, EHD1,
EHD2, EHD3, EHD4, EHHADH, EHMT1, EHMT2, EI24, EID1, EID2, EID2B, EID3, EIF1, EIF1AD, EIF1AX, EIF1B, EIF2A, EIF2AK1, EIF2AK2, EIF2AK3, EIF2AK4, EIF2B1, EIF2B2, EIF2B3, EIF2B4, EIF2B5,
EIF2D, EIF2S1, EIF2S2, EIF2S3, EIF3A, EIF3B, EIF3C, EIF3CL, EIF3D, EIF3E, EIF3F, EIF3G, EIF3H, EIF3I, EIF3J, EIF3K, EIF3L, EIF3M, EIF4A1, EIF4A2, EIF4A3, EIF4B, EIF4E, EIF4E1B, EIF4E2,
EIF4EBP1, EIF4EBP2, EIF4EBP3, EIF4ENIF1, EIF4G1, EIF4G2, EIF4G3, EIF4H, EIF5, EIF5A, EIF5A2, EIF5B, EIF6, ELAC1, ELAC2, ELANE, ELAPOR1, ELAPOR2, ELAVL1, ELAVL2, ELAVL3, ELF1, ELF3, ELF4, ELFN2,
ELK1, ELK3, ELK4, ELL, ELL2, ELL3, ELMO1, ELMO2, ELMO3, ELMOD2, ELMOD3, ELN, ELOF1, ELOVL1, ELOVL2, ELOVL3, ELOVL4, ELOVL5, ELOVL6, ELOVL7, ELP1, ELP2, ELP3, ELP4, ELP5,
ELP6, EMB, EMC1, EMC10, EMC2, EMC3, EMC4, EMC6, EMC7, EMC8, EMC9, EMD, EME1, EME2, EMG1, EMID1, EMILIN1, EML1, EML2, EML3, EML4, EML6, EMP1, EMP2, EMP3,
EMSY, EMX1, EMX2, EMX2OS, EN1, EN2, ENAH, ENC1, ENDOD1, ENDOG, ENDOV, ENGASE, ENKD1, ENKUR, ENO1, ENO1-AS1, ENO2, ENO3, ENO4, ENOPH1, ENOSF1, ENOX1, ENOX2, ENPP1, ENPP4,
ENPP5, ENSA, ENTPD2, ENTPD3-AS1, ENTPD4, ENTPD5, ENTPD6, ENTPD7, ENTPD8, ENTREP1, ENTREP2, ENTREP3, ENY2, EOGT, EOLA1, EOLA2, EOMES, EP300, EP400, EP400P1, EPAS1, EPB41, EPB41L1, EPB41L2, EPB41L4A,
EPB41L4A-AS1, EPB41L4B, EPB41L5, EPC1, EPC2, EPCAM, EPCIP, EPCIP-AS1, EPDR1, EPG5, EPGN, EPHA1, EPHA10, EPHA2, EPHA3, EPHA4, EPHA5, EPHA6, EPHA7, EPHB1, EPHB2, EPHB3, EPHB4, EPHB6, EPHX1,
EPHX2, EPHX3, EPM2A, EPM2AIP1, EPN1, EPN2, EPN3, EPOP, EPOR, EPPK1, EPRS1, EPS15, EPS15L1, EPS8, EPS8L1, EPS8L2, EPSTI1, ERAL1, ERAP1, ERBB2, ERBB3, ERBB4, ERBIN, ERC1, ERC2,
ERC2-IT1, ERCC1, ERCC2, ERCC3, ERCC4, ERCC5, ERCC6, ERCC6L, ERCC6L2, ERCC6L2-AS1, ERCC8, EREG, ERF, ERG, ERG28, ERGIC1, ERGIC2, ERGIC3, ERH, ERI1, ERI2, ERI3, ERICH1, ERICH5, ERICH6,
ERLEC1, ERLIN1, ERLIN2, ERMAP, ERMARD, ERMN, ERMP1, ERN1, ERO1A, ERO1B, ERP29, ERP44, ERRFI1, ERV3-1, ERVFRD-1, ERVK13-1, ERVMER34-1, ESAM, ESCO1, ESCO2, ESD, ESF1, ESPL1, ESPN, ESPNP,
ESR2, ESRP1, ESRP2, ESRRA, ESS2, ESYT1, ESYT2, ESYT3, ETAA1, ETF1, ETFA, ETFB, ETFDH, ETFRF1, ETHE1, ETNK1, ETNPPL, ETS2, ETV1, ETV2, ETV3, ETV4, ETV5, ETV6, EVA1A,
EVA1B, EVA1C, EVC, EVC2, EVI2A, EVI2B, EVI5L, EVL, EVPL, EVPLL, EVX1, EVX2, EWSAT1, EWSR1, EXD1, EXD2, EXD3, EXO1, EXO5, EXOC1, EXOC2, EXOC3, EXOC3-AS1, EXOC3L1, EXOC3L4,
EXOC4, EXOC5, EXOC6, EXOC6B, EXOC7, EXOC8, EXOG, EXOSC1, EXOSC10, EXOSC2, EXOSC3, EXOSC4, EXOSC5, EXOSC6, EXOSC7, EXOSC8, EXOSC9, EXPH5, EXT1, EXT2, EXTL2, EXTL3, EYA1, EYA3, EYA4,
EYS, EZH1, EZH2, EZR, F11R, F13A1, F2, F2R, F2RL1, F2RL3, F3, F7, F8A1, F8A2, F8A3, FA2H, FAAH, FAAP100, FAAP20, FAAP24, FABP1, FABP12, FABP3, FABP5, FABP5P3,
FADD, FADS1, FADS2, FADS3, FAF1, FAF2, FAH, FAHD1, FAHD2A, FAHD2B, FAIM, FAM110A, FAM110B, FAM110C, FAM111A, FAM111B, FAM114A2, FAM117B, FAM120A, FAM120AOS, FAM120B, FAM120C, FAM124A, FAM131A, FAM131C,
FAM133A, FAM133B, FAM135A, FAM138A, FAM138B, FAM138C, FAM138D, FAM138E, FAM138F, FAM13A, FAM13B, FAM13C, FAM149B1, FAM151A, FAM151B, FAM153CP, FAM156A, FAM161A, FAM161B, FAM162A, FAM167A, FAM167B, FAM168A, FAM168B, FAM169A,
FAM171A2, FAM171B, FAM174A, FAM174B, FAM174C, FAM177A1, FAM177B, FAM182B, FAM184A, FAM185A, FAM186A, FAM193B, FAM199X, FAM201A, FAM204A, FAM20B, FAM20C, FAM216A, FAM217B, FAM218A, FAM219A, FAM219B, FAM220A, FAM221A, FAM222A,
FAM222B, FAM223A, FAM223B, FAM225A, FAM225B, FAM227B, FAM229B, FAM234A, FAM234B, FAM241A, FAM241B, FAM24B, FAM24B-CUZD1, FAM27B, FAM27C, FAM32A, FAM3A, FAM3B, FAM3C, FAM43A, FAM47E, FAM47E-STBD1, FAM50B, FAM53A, FAM53B,
FAM53C, FAM66A, FAM66B, FAM66C, FAM66E, FAM76A, FAM76B, FAM78A, FAM81A, FAM86B1, FAM86B2, FAM86C1P, FAM86C2P, FAM86DP, FAM86EP, FAM86FP, FAM86HP, FAM89B, FAM8A1, FAM90A1, FAM90A25P, FAM91A1, FAM9C, FAN1, FANCA,
FANCB, FANCC, FANCD2, FANCE, FANCF, FANCG, FANCI, FANCL, FANCM, FANK1, FAP, FAR1, FARP1, FARP2, FARS2, FARSA, FARSB, FAS, FAS-AS1, FASN, FASTK, FASTKD1, FASTKD2, FASTKD3, FASTKD5,
FAT1, FAT2, FAT4, FAU, FAXC, FBF1, FBH1, FBL, FBLIM1, FBLL1, FBLN1, FBLN5, FBLN7, FBN1, FBN2, FBN3, FBP1, FBRS, FBXL12, FBXL13, FBXL14, FBXL15, FBXL16, FBXL17, FBXL18,
FBXL19, FBXL19-AS1, FBXL2, FBXL20, FBXL22, FBXL3, FBXL4, FBXL5, FBXL6, FBXL8, FBXL9P, FBXO10, FBXO11, FBXO15, FBXO16, FBXO17, FBXO21, FBXO22, FBXO24, FBXO25, FBXO27, FBXO28, FBXO30, FBXO31, FBXO32,
FBXO33, FBXO34, FBXO36, FBXO38, FBXO4, FBXO40, FBXO41, FBXO42, FBXO43, FBXO45, FBXO46, FBXO47, FBXO48, FBXO5, FBXO6, FBXO7, FBXO8, FBXO9, FBXW11, FBXW2, FBXW4, FBXW4P1, FBXW5, FBXW7, FBXW8,
FBXW9, FCER2, FCF1, FCGBP, FCGR2B, FCGR2C, FCGRT, FCHO1, FCHO2, FCHSD1, FCHSD2, FCMR, FCRLA, FCRLB, FCSK, FDFT1, FDPS, FDX1, FDX2, FDXACB1, FDXR, FECH, FEM1A, FEM1B, FEM1C,
FEN1, FER, FER1L6-AS1, FERMT1, FERMT2, FERMT3, FERRY3, FEV, FEZ1, FEZ2, FEZF1, FEZF2, FFAR1, FFAR2, FFAR4, FGA, FGB, FGD2, FGD4, FGD6, FGF1, FGF10, FGF11, FGF14-IT1, FGF17,
FGF18, FGF19, FGF2, FGF20, FGF21, FGF5, FGF7, FGF7P3, FGF7P6, FGF8, FGF9, FGFBP1, FGFBP3, FGFR1, FGFR1OP2, FGFR2, FGFR3, FGFR4, FGFRL1, FGG, FGGY, FGL1, FGR, FH, FHAD1,
FHIP1A, FHIP1B, FHIP2A, FHIP2B, FHIT, FHL2, FHOD1, FHOD3, FIBCD1, FIBIN, FIBP, FICD, FIG4, FIGN, FIGNL1, FILIP1, FIMP1, FIP1L1, FIRRM, FIS1, FITM2, FIZ1, FJX1, FKBP10, FKBP11,
FKBP14, FKBP15, FKBP1A, FKBP1A-SDCBP2, FKBP2, FKBP3, FKBP4, FKBP5, FKBP7, FKBP8, FKBP9, FKBPL, FKRP, FKTN, FLACC1, FLAD1, FLCN, FLI1, FLII, FLJ13224, FLJ21408, FLJ22184, FLJ25758, FLJ30679, FLJ33534,
FLJ36000, FLJ37035, FLJ40194, FLJ41941, FLJ42351, FLJ42393, FLJ42627, FLJ43681, FLJ44511, FLNA, FLNB, FLNC, FLOT1, FLOT2, FLRT1, FLRT2, FLRT3, FLT1, FLT3, FLT3LG, FLVCR1, FLVCR1-DT, FLVCR2, FLYWCH1, FLYWCH2,
FMC1, FMN1, FMNL1, FMNL2, FMNL3, FMO5, FMR1, FN1, FN3K, FN3KRP, FNBP1, FNBP1L, FNBP4, FNDC11, FNDC3A, FNDC3B, FNDC5, FNDC8, FNIP1, FNIP2, FNTA, FNTB, FOLH1, FOS, FOSB,
FOSL1, FOSL2, FOXA1, FOXA2, FOXA3, FOXB1, FOXB2, FOXC1, FOXD1, FOXD2, FOXD3, FOXD4, FOXD4L1, FOXD4L3, FOXD4L4, FOXD4L5, FOXD4L6, FOXE1, FOXF1, FOXF2, FOXG1, FOXH1, FOXI2, FOXI3, FOXJ1,
FOXJ2, FOXJ3, FOXK1, FOXK2, FOXL1, FOXL2, FOXL2NB, FOXM1, FOXN2, FOXN3, FOXN4, FOXO1, FOXO3, FOXO4, FOXP1, FOXP2, FOXP4, FOXQ1, FOXRED1, FOXRED2, FOXS1, FPGS, FPGT, FPGT-TNNI3K, FRA10AC1,
FRAS1, FRAT1, FRAT2, FREM2, FRG1, FRG1BP, FRK, FRMD3, FRMD4B, FRMD5, FRMD6, FRMD6-AS1, FRMD8, FRMPD1, FRRS1, FRS2, FRS3, FRYL, FSAF1, FSCN1, FSCN2, FSD1, FSD1L, FSD2, FSIP1,
FSIP2, FST, FSTL1, FSTL3, FSTL4, FSTL5, FTCDNL1, FTH1, FTH1P3, FTL, FTO, FTSJ1, FTSJ3, FTX, FUBP1, FUBP3, FUCA1, FUCA2, FUNDC1, FUNDC2, FUOM, FURIN, FUS, FUT1, FUT3,
FUT4, FUT5, FUT7, FUT8, FUT9, FUZ, FXN, FXR1, FXR2, FXYD2, FXYD3, FXYD5, FXYD7, FYB2, FYCO1, FYN, FYTTD1, FZD1, FZD2, FZD3, FZD4, FZD5, FZD6, FZD7, FZD8,
FZD9, FZR1, G0S2, G2E3, G3BP1, G3BP2, G6PC1, G6PC3, G6PD, GAA, GAB1, GAB2, GAB3, GABARAP, GABARAPL1, GABARAPL2, GABBR2, GABPA, GABPB1, GABPB1-IT1, GABPB2, GABRA5, GABRB2, GABRE, GABRG2,
GAD1, GAD2, GADD45A, GADD45B, GADD45G, GADD45GIP1, GADL1, GAK, GAL, GAL3ST2, GAL3ST3, GAL3ST4, GALC, GALE, GALK1, GALK2, GALM, GALNS, GALNT10, GALNT11, GALNT12, GALNT13, GALNT14, GALNT15, GALNT16,
GALNT18, GALNT2, GALNT3, GALNT4, GALNT6, GALNT7, GALNT8, GALNTL5, GALR3, GALT, GAMT, GAN, GANAB, GANC, GAP43, GAPDH, GAPVD1, GAR1, GAREM1, GARIN2, GARIN5A, GARIN5B, GARRE1, GARS1, GART,
GAS1, GAS2, GAS2L1, GAS2L3, GAS5, GAS6, GASK1A, GATA2, GATA3, GATA4, GATA6, GATAD1, GATAD2A, GATAD2B, GATB, GATC, GATD1, GATD3, GATM, GBA1, GBA1LP, GBA2, GBE1, GBF1, GBP2,
GBP4, GBP5, GBP6, GBX1, GBX2, GCA, GCAT, GCC1, GCC2, GCDH, GCFC2, GCG, GCH1, GCHFR, GCK, GCLC, GCLM, GCM2, GCN1, GCNT2, GCNT3, GCNT4, GCOM1, GCSAM, GCSH,
GDAP1, GDAP2, GDE1, GDF1, GDF11, GDF15, GDF5, GDF6, GDF7, GDF9, GDI1, GDI2, GDPD1, GDPD2, GDPD3, GDPD4, GDPD5, GDPGP1, GEM, GEMIN2, GEMIN4, GEMIN5, GEMIN6, GEMIN7, GEMIN8,
GEMIN8P4, GEN1, GET3, GET4, GFAP, GFER, GFI1, GFI1B, GFM1, GFM2, GFOD1, GFOD2, GFPT1, GFPT2, GFRA1, GFRA3, GGA1, GGA2, GGA3, GGACT, GGCT, GGCX, GGH, GGN, GGNBP1,
GGNBP2, GGPS1, GGT1, GGT3P, GGT5, GGT7, GGTA1P, GGTLC2, GHDC, GHITM, GHRL, GHRLOS, GID4, GID8, GIGYF2, GIMAP5, GIMAP8, GIN1, GINM1, GINS1, GINS2, GINS3, GINS4, GIPC1, GIPC2,
GIPR, GIT1, GIT2, GJA1, GJB2, GJB3, GJC1, GJC3, GJD3, GJD4, GK, GK5, GKAP1, GLA, GLB1, GLB1L, GLB1L2, GLCCI1, GLCE, GLDC, GLE1, GLG1, GLI1, GLI3, GLI4,
GLIPR1, GLIPR1L1, GLIPR1L2, GLIPR2, GLIS1, GLIS2, GLIS3, GLIS3-AS1, GLMN, GLMP, GLO1, GLOD4, GLRA3, GLRB, GLRX, GLRX2, GLRX3, GLRX5, GLS, GLS2, GLT8D1, GLT8D2, GLTP, GLTPD2, GLUD1,
GLUL, GLYCTK, GLYR1, GM2A, GMCL1, GMDS, GMEB1, GMEB2, GMFB, GMFG, GMIP, GMNC, GMNN, GMPPA, GMPPB, GMPR, GMPR2, GMPS, GNA11, GNA12, GNA13, GNAI1, GNAI2, GNAI3, GNAL,
GNAQ, GNAZ, GNB1, GNB1L, GNB2, GNB3, GNB4, GNE, GNG10, GNG11, GNG12, GNG2, GNG3, GNG4, GNG5, GNGT1, GNGT2, GNL2, GNL3, GNL3L, GNMT, GNPAT, GNPDA1, GNPDA2, GNPNAT1,
GNPTAB, GNPTG, GNRH1, GNRHR2, GNS, GOLGA1, GOLGA2, GOLGA3, GOLGA4, GOLGA5, GOLGA6A, GOLGA6B, GOLGA6C, GOLGA6D, GOLGA6L1, GOLGA6L10, GOLGA6L5P, GOLGA6L6, GOLGA6L9, GOLGA7, GOLGA7B, GOLGA8A, GOLGA8B, GOLGA8IP, GOLGB1,
GOLIM4, GOLM1, GOLM2, GOLPH3, GOLPH3L, GOLT1A, GOLT1B, GON4L, GON7, GOPC, GORAB, GORASP1, GORASP2, GOSR1, GOSR2, GOT1, GOT1L1, GOT2, GP1BA, GPAA1, GPALPP1, GPAM, GPAT3, GPAT4, GPATCH1,
GPATCH11, GPATCH2, GPATCH2L, GPATCH3, GPATCH4, GPATCH8, GPBAR1, GPBP1, GPBP1L1, GPC1, GPC2, GPC3, GPC4, GPC6, GPCPD1, GPD1L, GPD2, GPER1, GPHA2, GPHN, GPHRA, GPHRB, GPI, GPKOW, GPM6A,
GPM6B, GPN1, GPN2, GPN3, GPNMB, GPR107, GPR108, GPR132, GPR135, GPR137, GPR137B, GPR137C, GPR146, GPR148, GPR150, GPR152, GPR153, GPR155, GPR157, GPR158, GPR15LG, GPR160, GPR161, GPR162, GPR176,
GPR180, GPR19, GPR20, GPR26, GPR3, GPR31, GPR35, GPR37, GPR37L1, GPR39, GPR45, GPR55, GPR62, GPR63, GPR68, GPR78, GPR83, GPR87, GPRASP2, GPRASP3, GPRC5A, GPRC5B, GPRC5C, GPRIN1, GPRIN2,
GPRIN3, GPS1, GPS2, GPSM1, GPSM2, GPT, GPT2, GPX1, GPX2, GPX3, GPX4, GPX7, GPX8, GRAMD1A, GRAMD1B, GRAMD1C, GRAMD2A, GRAMD2B, GRAMD4, GRAP, GRAPL, GRB10, GRB14, GRB2, GRB7,
GREB1, GREB1L, GREM1, GREM2, GREP1, GRHL1, GRHL2, GRHL3, GRHPR, GRIA2, GRID1, GRID2, GRIK2, GRIK4, GRIN1, GRIN2B, GRIN2D, GRIN3A, GRIN3B, GRINA, GRIPAP1, GRK1, GRK2, GRK4, GRK5,
GRK6, GRM2, GRM4, GRM8, GRN, GRPEL1, GRPEL2, GRSF1, GRTP1, GRWD1, GSAP, GSDMB, GSDMD, GSDME, GSE1, GSK3A, GSK3B, GSN, GSPT1, GSPT2, GSR, GSS, GSTA4, GSTCD, GSTK1,
GSTM2P1, GSTM3, GSTM4, GSTO1, GSTO2, GSTP1, GSTT2, GSTT2B, GSTZ1, GSX1, GSX2, GTF2A1, GTF2A2, GTF2B, GTF2E1, GTF2E2, GTF2F1, GTF2F2, GTF2H1, GTF2H2, GTF2H2B, GTF2H2C, GTF2H2C_2, GTF2H3, GTF2H5,
GTF2I, GTF2IP1, GTF2IRD1, GTF2IRD2, GTF2IRD2B, GTF3A, GTF3C1, GTF3C2, GTF3C3, GTF3C4, GTF3C5, GTF3C6, GTPBP1, GTPBP10, GTPBP2, GTPBP3, GTPBP4, GTPBP8, GTSE1, GTSE1-DT, GUCA1C, GUCA2A, GUCD1, GUCY1A1, GUCY1A2,
GUCY1B1, GUF1, GUK1, GULP1, GUSB, GUSBP1, GUSBP11, GUSBP2, GUSBP3, GUSBP4, GUSBP5, GUSBP9, GXYLT1, GXYLT2, GYG1, GYPC, GYS1, GZF1, H1-0, H1-1, H1-10, H1-10-AS1, H1-2, H1-3, H1-4,
H1-5, H1-9P, H2AB1, H2AB2, H2AB3, H2AC11, H2AC12, H2AC13, H2AC14, H2AC15, H2AC16, H2AC17, H2AC18, H2AC19, H2AC20, H2AC21, H2AC25, H2AC4, H2AC6, H2AC7, H2AC8, H2AJ, H2AX, H2AZ1, H2AZ2,
H2BC10, H2BC11, H2BC12, H2BC13, H2BC14, H2BC15, H2BC17, H2BC18, H2BC20P, H2BC21, H2BC26, H2BC3, H2BC4, H2BC5, H2BC6, H2BC7, H2BC8, H2BC9, H2BP1, H3-3A, H3-3B, H3-4, H3C1, H3C10, H3C11,
H3C12, H3C13, H3C14, H3C15, H3C2, H3C3, H3C4, H3C6, H3C7, H3C8, H3P6, H4C1, H4C11, H4C12, H4C13, H4C14, H4C15, H4C16, H4C2, H4C3, H4C4, H4C5, H4C6, H4C8, H4C9,
H6PD, HAAO, HABP4, HACD1, HACD2, HACD3, HACD4, HACE1, HACL1, HACL2, HADH, HADHA, HADHB, HAGH, HAGHL, HAL, HAND1, HAND2, HAND2-AS1, HAP1, HAPLN1, HAPLN2, HAPLN3, HAPSTR1, HAR1A,
HAR1B, HARBI1, HARS1, HARS2, HAS2, HAS2-AS1, HAS3, HASPIN, HAT1, HAUS1, HAUS2, HAUS3, HAUS4, HAUS5, HAUS6, HAUS7, HAUS8, HAVCR1, HAX1, HBEGF, HBP1, HBQ1, HBS1L, HBZ, HCFC1,
HCFC1R1, HCFC2, HCG11, HCG18, HCG25, HCK, HCN1, HCN2, HCN3, HCRT, HCRTR1, HCST, HDAC1, HDAC10, HDAC11, HDAC2, HDAC3, HDAC4, HDAC5, HDAC6, HDAC7, HDAC8, HDAC9, HDDC2, HDDC3,
HDGF, HDGFL2, HDGFL3, HDHD2, HDHD3, HDHD5-AS1, HDIP1, HDLBP, HDX, HEATR1, HEATR3, HEATR5A, HEATR5B, HEATR6, HEBP1, HEBP2, HECA, HECTD1, HECTD2, HECTD3, HECTD4, HECW2, HEG1, HELB, HELLS,
HELQ, HELT, HELZ, HEMK1, HEMK2, HENMT1, HEPH, HERC1, HERC2, HERC2P2, HERC2P3, HERC2P7, HERC3, HERC4, HERC5, HERC6, HERPUD1, HERPUD2, HES1, HES2, HES3, HES4, HES6, HES7, HESX1,
HEXA, HEXA-AS1, HEXB, HEXD, HEXIM1, HEXIM2, HEY1, HEY2, HEYL, HFE, HFM1, HGC6.3, HGD, HGFAC, HGH1, HGS, HGSNAT, HHAT, HHEX, HHIP, HHIPL2, HIBADH, HIBCH, HIC1, HIC2,
HID1, HIF1A, HIF1A-AS2, HIF1AN, HIGD1A, HIGD2A, HIGD2B, HIKESHI, HILPDA, HINFP, HINT1, HINT2, HINT3, HIP1, HIP1R, HIPK1, HIPK2, HIPK3, HIRA, HIRIP3, HIVEP1, HIVEP2, HJURP, HJV, HK2,
HKDC1, HLA-DMA, HLA-DRB5, HLA-H, HLCS, HLF, HLTF, HLX, HM13, HMBOX1, HMBS, HMCES, HMCN1, HMG20A, HMG20B, HMGA1, HMGA2, HMGB1, HMGB2, HMGB3, HMGCL, HMGCLL1, HMGCR, HMGCS1, HMGN1,
HMGN2, HMGN3, HMGN4, HMGN5, HMGXB3, HMGXB4, HMHB1, HMMR, HMOX1, HMOX2, HMSD, HMX2, HMX3, HNF1A, HNF1B, HNF4A, HNMT, HNRNPA0, HNRNPA1, HNRNPA1L2, HNRNPA1P10, HNRNPA2B1, HNRNPA3, HNRNPAB, HNRNPC,
HNRNPD, HNRNPDL, HNRNPF, HNRNPH1, HNRNPH2, HNRNPH3, HNRNPK, HNRNPL, HNRNPLL, HNRNPM, HNRNPR, HNRNPU, HNRNPUL1, HNRNPUL2, HNRNPUL2-BSCL2, HOATZ, HOGA1, HOMER1, HOMER2, HOMER3, HOMEZ, HOOK1, HOOK2, HOOK3, HOTAIRM1,
HOTTIP, HOXA1, HOXA10, HOXA10-HOXA9, HOXA11, HOXA11-AS, HOXA13, HOXA4, HOXA5, HOXA6, HOXA7, HOXA9, HOXB13, HOXB2, HOXB3, HOXB4, HOXB5, HOXB6, HOXB7, HOXB8, HOXB9, HOXC10, HOXC11, HOXC12, HOXC13,
HOXC4, HOXC5, HOXC6, HOXC8, HOXC9, HOXD1, HOXD11, HOXD12, HOXD3, HOXD8, HOXD9, HP, HP1BP3, HPCA, HPCAL1, HPCAL4, HPD, HPDL, HPF1, HPGD, HPN, HPR, HPS1, HPS3, HPS4,
HPS5, HPS6, HPSE, HPSE2, HR, HRAS, HRC, HRCT1, HRH1, HRH2, HRH3, HRK, HROB, HS1BP3, HS2ST1, HS3ST1, HS3ST2, HS3ST3B1, HS6ST1, HSBP1, HSBP1L1, HSCB, HSD11B1L, HSD11B2, HSD17B10,
HSD17B11, HSD17B12, HSD17B14, HSD17B2, HSD17B3, HSD17B4, HSD17B7, HSD17B7P2, HSD3B7, HSD52, HSDL1, HSDL2, HSF1, HSF2, HSF2BP, HSF4, HSH2D, HSP90AA1, HSP90AB1, HSP90B1, HSPA12A, HSPA12B, HSPA13, HSPA14, HSPA1L,
HSPA2, HSPA4, HSPA4L, HSPA5, HSPA6, HSPA8, HSPA9, HSPB1, HSPB2, HSPB2-C11orf52, HSPB3, HSPB6, HSPB7, HSPB8, HSPB9, HSPBAP1, HSPBP1, HSPD1, HSPE1, HSPE1-MOB4, HSPG2, HSPH1, HTATIP2, HTATSF1, HTR1A,
HTR1B, HTR1D, HTR1E, HTR2B, HTR3A, HTR4, HTR5A, HTR7, HTR7P1, HTRA1, HTRA2, HTT, HTT-AS, HUNK, HUS1, HUWE1, HYAL2, HYAL3, HYAL4, HYCC1, HYCC2, HYI, HYKK, HYMAI, HYOU1,
HYPK, IAH1, IARS1, IARS2, IBA57, IBTK, ICA1, ICA1L, ICAM1, ICAM2, ICAM3, ICAM4, ICAM5, ICE1, ICE2, ICMT, ICOSLG, ID1, ID2, ID3, ID4, IDE, IDH1, IDH2, IDH3A,
IDH3B, IDH3G, IDI1, IDNK, IDO2, IDS, IDUA, IER2, IER3, IER3IP1, IER5, IER5L, IFFO1, IFFO2, IFI16, IFI27L1, IFI30, IFI35, IFI6, IFIH1, IFIT1, IFIT2, IFIT3, IFIT5, IFITM1,
IFITM2, IFITM3, IFNAR1, IFNAR2, IFNGR1, IFNGR2, IFNL2, IFNL3, IFRD1, IFRD2, IFT122, IFT140, IFT172, IFT20, IFT22, IFT25, IFT27, IFT38, IFT46, IFT52, IFT57, IFT74, IFT80, IFT81, IFT88,
IFTAP, IGBP1, IGDCC3, IGDCC4, IGF1, IGF1R, IGF2-AS, IGF2BP1, IGF2BP2, IGF2BP2-AS1, IGF2BP3, IGF2R, IGFBP1, IGFBP3, IGFBP4, IGFBP5, IGFBP6, IGFBP7, IGFL4, IGFLR1, IGFN1, IGHMBP2, IGSF1, IGSF11, IGSF8
